Squirrel monkey polyomavirus: curated Gene Ontology annotations
Source: UniProt-GOA
Evidence codes: ISS sequence or structural similarity

host cell nucleus (cellular component, GO:0042025)
- A8Y985 (Small t antigen): located in, ISS
- VP1 (Major capsid protein VP1): located in, ISS
- large T (Large T antigen): located in, ISS

3'-5' DNA helicase activity (molecular function, GO:0043138)
- large T: enables, ISS

ATP hydrolysis activity (molecular function, GO:0016887)
- large T: enables, ISS
